Organism: Homo sapiens
Source: Enrichr library Virus-Host PPI P-HIPSTer 2020
Set type: human proteins that interact, or are predicted to interact, with a virus or viral protein
Resource: http://phipster.org/

Genes (27):
BAG3, EZR, YWHAB, ADRB2, HSPA4, MSN, TRIM28, STAT3, YWHAG, YWHAE, ELAVL1, CUL3, APP, UBC, STAT1, SFN, OPRL1, CCR5, OPRD1, NTSR1, EP300, YWHAH, YWHAQ, YWHAZ, BRCA1,
SRC, GRB2

Gene set: Yaba monkey tumor virus G protein-coupled chemokine receptor-like protein
